WRAP53 (Homo sapiens): relations recorded in curated interaction databases

WRAP53 interacts with AFG2B (BioGRID) [PMID 33961781]; ALDH3B1 (BioGRID) [PMID 33961781]; APEX1 (BioGRID) [PMID 28986522]; ARHGAP25 (IntAct/BioGRID) [PMID 28514442]; ATG7 (BioGRID) [PMID 33961781]; ATXN2 (BioGRID) [PMID 33961781]; C19orf33 (BioGRID) [PMID 35831314]; CCT2 (IntAct/BioGRID) [PMID 25467444, 26496610, 33961781]; CCT3 (IntAct/BioGRID) [PMID 25467444, 26496610, 33961781]; CCT4 (IntAct/BioGRID) [PMID 25467444, 26496610, 33961781]; CCT5 (IntAct/BioGRID) [PMID 25467444, 26496610]; CCT6A (IntAct/BioGRID) [PMID 25467444, 26496610, 33961781]; CCT6B (BioGRID) [PMID 33961781]; CCT7 (IntAct/BioGRID) [PMID 25467444, 26496610, 33961781]; CCT8 (IntAct/BioGRID) [PMID 25467444, 26496610]; CDK20 (BioGRID) [PMID 33961781]; CNTROB (IntAct/BioGRID) [PMID 26496610]; COIL (IntAct/DIP) [PMID 21072240]; CRYL1 (IntAct/BioGRID) [PMID 28514442]; DDX20 (IntAct/DIP) [PMID 21072240]; DKC1 (IntAct/BioGRID) [PMID 19179534, 25416818, 25467444, 26496610, 33883742, 33961781 and 1 more]; DNAJA2 (BioGRID) [PMID 33961781]; DSCR9 (IntAct) [PMID 35914814]; EP300 (BioGRID) [PMID 33742100]; ERF (BioGRID) [PMID 33961781].
WRAP53 interacts with ESR1 (IntAct/BioGRID) [PMID 31527615]; ESR2 (BioGRID) [PMID 29509190]; FAM43A (IntAct/BioGRID) [PMID 26186194, 28514442, 33961781]; GAR1 (IntAct/BioGRID) [PMID 26186194, 26496610, 28514442, 33883742, 33961781]; H2AC11 (IntAct) [PMID 33883742]; H2AC13 (IntAct) [PMID 33883742]; H2AC15 (IntAct) [PMID 33883742]; H2AC16 (IntAct) [PMID 33883742]; H2AC17 (IntAct) [PMID 33883742]; H2AX (BioGRID) [PMID 25512560, 26734725, 27715493]; HELZ (BioGRID) [PMID 33961781]; HNRNPU (BioGRID) [PMID 26344197]; HSPA14 (BioGRID) [PMID 33961781]; IQCN (IntAct/BioGRID) [PMID 28514442, 33961781]; KLHL34 (BioGRID) [PMID 33961781]; KPNB1 (IntAct/DIP) [PMID 21072240]; LYPD4 (IntAct/BioGRID) [PMID 28514442, 33961781]; MDC1 (BioGRID) [PMID 25512560, 26734725, 27715493]; MEF2D (BioGRID) [PMID 33961781]; MRPL14 (IntAct/BioGRID) [PMID 26496610]; MYBPH (IntAct/BioGRID) [PMID 26496610]; NDUFV3 (IntAct/BioGRID) [PMID 26496610]; NHP2 (IntAct/BioGRID) [PMID 33883742, 35831314]; NOP10 (IntAct/BioGRID) [PMID 33883742, 33961781]; NPAS1 (BioGRID) [PMID 33961781].
WRAP53 interacts with NPRL3 (BioGRID) [PMID 33961781]; NR2C2 (BioGRID) [PMID 30463901]; PCBP1 (BioGRID) [PMID 33961781]; PDCL3 (BioGRID) [PMID 33961781]; POLG2 (IntAct/BioGRID) [PMID 26496610]; POM121 (BioGRID) [PMID 33961781]; POM121C (BioGRID) [PMID 33961781]; POTEF (BioGRID) [PMID 33961781]; PRKN (BioGRID) [PMID 35256949]; PRPF38B (IntAct/BioGRID) [PMID 26496610]; PRPF4 (BioGRID) [PMID 22939629]; PSME3 (BioGRID) [PMID 29934401]; PTGES3 (BioGRID) [PMID 22939629, 35831314]; PTPN1 (IntAct/BioGRID) [PMID 26496610]; RAF1 (BioGRID) [PMID 36244648]; RAP1B (IntAct/BioGRID) [PMID 26496610]; RBBP7 (BioGRID) [PMID 22939629]; RCCD1 (BioGRID) [PMID 33961781]; RECQL4 (BioGRID) [PMID 33674555]; RICTOR (BioGRID) [PMID 33961781]; RNF8 (BioGRID) [PMID 25512560, 26734725, 27715493]; RPS4Y1 (BioGRID) [PMID 33961781]; RXRB (IntAct/BioGRID) [PMID 26496610]; SAMM50 (BioGRID) [PMID 32877691]; SF3B3 (BioGRID) [PMID 33961781].
WRAP53 interacts with SHARPIN (BioGRID) [PMID 33961781]; SMG6 (BioGRID) [PMID 35831314]; SMN1 (IntAct/DIP) [PMID 21072240]; SMN2 (IntAct/DIP) [PMID 21072240]; SNRPC (BioGRID) [PMID 22939629]; SOHLH1 (BioGRID) [PMID 33961781]; SPHK1 (BioGRID) [PMID 33961781]; SRSF1 (BioGRID) [PMID 35831314]; STK24 (IntAct/BioGRID) [PMID 26496610]; TCF7L2 (BioGRID) [PMID 33961781]; TCP1 (IntAct/BioGRID) [PMID 25467444, 26496610, 33961781]; TENT5A (IntAct/BioGRID) [PMID 28514442]; TERC (IntAct) [PMID 19179534, 25467444]; TERT (IntAct) [PMID 19179534, 33883742]; TNPO1 (BioGRID) [PMID 22939629]; TOP3B (BioGRID) [PMID 35748872]; TRMT61A (BioGRID) [PMID 33961781]; TUBB (BioGRID) [PMID 33961781]; UBAP2 (IntAct/BioGRID) [PMID 32296183]; UHRF1 (BioGRID) [PMID 29516630]; USP11 (BioGRID) [PMID 22939629]; USP7 (BioGRID) [PMID 28406480]; VAC14 (IntAct/BioGRID) [PMID 32296183]; WAPL (BioGRID) [PMID 22939629]; XPC (BioGRID) [PMID 22939629].
WRAP53 interacts with ZFHX3 (IntAct/BioGRID) [PMID 26496610]; ZRANB1 (BioGRID) [PMID 35944360].
WRAP53 is in a complex with DKC1 (IntAct/CORUM) [PMID 14681455, 18082603, 19179534, 20351177, 26400640, 26581521 and 4 more]; GAR1 (IntAct/CORUM) [PMID 14681455, 18082603, 19179534, 20351177, 26400640, 26581521 and 4 more]; NHP2 (IntAct/CORUM) [PMID 14681455, 18082603, 19179534, 20351177, 26400640, 26581521 and 4 more]; NOP10 (IntAct/CORUM) [PMID 14681455, 18082603, 19179534, 20351177, 26400640, 26581521 and 4 more]; SMG6 (CORUM) [PMID 19179534]; TERT (IntAct/CORUM) [PMID 14681455, 18082603, 19179534, 20351177, 26400640, 26581521 and 4 more].